# SC-543 (ESR1)

Organism: Homo sapiens
Source: Harmonizome dataset NURSA Protein Complexes
Set type: protein complex
Association: protein-protein complex associations by identification of protein in complex recovered using IP-MS
Measurement: protein complex by immuno-precipitation followed by mass spectrometry

Genes (360):
TMPO, ACTR3, SPECC1L, PCMTD1, RPLP2, KPNB1, SYTL2, ARPC5L, PDCD10, H4C16, RPL19, FLNA, DDX39A, TPM1, RPS3, MYH14, SMARCA4, TRIM28, PPP1CC, DAZAP1, SYNPO2, RPL6, PPIB, TJP2, NAT10,
ALYREF, WDR36, NCOA3, CSTF2, HNRNPU, ISG15, MYO6, LAD1, HNRNPM, SPTAN1, HDAC1, DDX18, MDC1, TPM3, U2AF2, ANXA9, WDR33, SMARCD3, NOP2, ELOC, HNRNPC, CPSF2, SLTM, RPS4X, RPS17,
PCBP1, SMARCD2, MYO1B, RPS14, TP53BP1, SF3B3, NHP2, SF3B1, EDC4, ACTB, CSTF1, FIP1L1, HSP90AA1, CTTN, PELP1, ELOB, NUMA1, HSPB1, RPL13, SVIL, ACTN3, SRSF1, RPS2, RPS6, TOP2A,
ZC3H18, MYH9, SEPTIN8, EPRS1, ACTR2, DDB1, EFTUD2, SF3B2, NDRG1, CNOT1, CPSF6, EEF1A2, RFC4, HNRNPA2B1, STRN3, SPTBN2, STRN, PTPA, DDX60, RPL15, SRP68, MYO1D, P4HB, SEPTIN7, ELAVL1,
H1-10, PFKL, SS18, SRP72, SET, RPL8, NPEPPS, MSH6, DHX9, ZBTB40, USP9X, HCFC1, CPSF4, ARPC1B, TOP2B, RPL27, SYMPK, GTF3C5, PLOD3, TOP1, DKC1, ANKRD62, HNRNPAB, TARDBP, WDR82,
ACTL6A, PRDX2, TPM4, NOLC1, DDX21, RPS4Y1, SNRPD3, SHTN1, SQSTM1, MYO5C, FLNC, CAPZB, HSPA5, HNRNPD, IQGAP1, PPP2R1A, STRIP2, RPS13, WDR5, EEF1A1, RPL7A, CLTC, PPCDC, MYL6, RPL7,
RPLP1, ARPC4, CPSF3, DDX52, UBR5, DBN1, NCOA7, SEPTIN9, RUVBL1, ILF2, HNRNPH3, PRPF8, PUF60, TPI1, TUBB, RBM25, PPP2CA, HNRNPH2, EXOSC6, DHX15, MYO1C, ANXA2, NAIF1, PRDX1, EIF2S1,
CLTCL1, EIF4A3, HSPA6, PRPF6, TUBA3E, CGN, RPL31, RFC2, UBTF, TANC2, RPS23, PCMTD2, SRSF7, SRSF3, NUCLEOLIN, H1-3, EFHD2, RAB1B, CSTA, SNU13, FBL, RPS27A, SEPTIN2, CHD4, RPL30,
PARP1, GAPDH, SFPQ, TKT, SRGAP2, P4HA1, CPSF1, SRP19, TPR, PDE9A, NONO, SEPTIN11, H1-1, CAPZA1, RPS19, FLG2, HNRNPA1, HSPA9, ACTN4, ELOA, DCD, HNRNPA3, SMARCC2, H2BC10, RBMX,
SMARCA1, MKI67, RPS15A, TMOD3, HK1, RBM39, CCAR2, DYNC1H1, SNRPB2, TRIM21, HSP90AB1, RPL23A, H2AC8, ZNF185, FASN, LCN1, VIM, NACA, SEC16A, HSP90B1, RPS25, SRP14, ACTA1, MRE11, FLNB,
ESR1, PTBP1, ALDOA, TRIM33, SNRPA1, RPL11, LDHA, SF3A1, CALM3, MOB4, RPL24, RBMXL1, U2AF1, STRN4, NOP58, SYNCRIP, MYL12A, RACGAP1, DYNLL2, FRYL, RPS16, HNRNPR, NPM1, TOX3, HSPA1B,
MYL9, MYH10, PPIA, TUBB4B, DPF2, C4B, CCT2, GREB1, NOP56, PPP1R12A, RPL18, PBRM1, CPSF7, TCOF1, CTTNBP2NL, MATR3, LDHB, LIMA1, ILF3, ARPC2, MYO18A, RPS9, MAGED2, GTF3C1, ARPC3,
STAT1, HNRNPF, GATAD2A, HSPA1L, STRIP1, RPS7, SNRNP200, ACTC1, HSPA8, SMARCE1, TUBA1B, SPTBN1, RPS3A, RPS18, DDX17, NUDT21, GTF3C2, MISP, LMNA, DIDO1, UBA1, YWHAZ, DSG1, LGALS3BP, HRNR,
RPLP0, SYNE1, PCBP2, SERBP1, ACTBL2, YWHAE, MYNN, COIL, SRP9, ANXA1, GTF2I, WTAP, PLOD1, ENO1, MTA2, CSTF3, RBM15, S100A9, RIF1, HNRNPK, RPL12, RPS8, RPL5, AHNAK, RPL10,
RPL29, PAF1, RBM14, TUBB6, CSTF2T, DDX5, SMARCA5, RFC3, GSN, RPL21
